Organism: Homo sapiens
Source: miEAA, miRTarBase mature

microRNAs (101):
- hsa-let-7b-5p
- hsa-miR-101-3p
- hsa-miR-1238-3p
- hsa-miR-126-3p
- hsa-miR-1275
- hsa-miR-142-5p
- hsa-miR-1470
- hsa-miR-1537-3p
- hsa-miR-15a-5p
- hsa-miR-15b-5p
- hsa-miR-16-5p
- hsa-miR-18a-3p
- hsa-miR-1910-3p
- hsa-miR-1911-3p
- hsa-miR-1913
- hsa-miR-1915-5p
- hsa-miR-195-5p
- hsa-miR-203a-3p
- hsa-miR-218-5p
- hsa-miR-25-3p
- hsa-miR-27a-3p
- hsa-miR-27b-3p
- hsa-miR-3179
- hsa-miR-32-5p
- hsa-miR-3202
- hsa-miR-324-3p
- hsa-miR-328-3p
- hsa-miR-340-5p
- hsa-miR-363-3p
- hsa-miR-367-3p
- hsa-miR-3714
- hsa-miR-424-5p
- hsa-miR-4258
- hsa-miR-4271
- hsa-miR-4287
- hsa-miR-4297
- hsa-miR-4313
- hsa-miR-4328
- hsa-miR-4469
- hsa-miR-4493
- hsa-miR-451a
- hsa-miR-4524a-5p
- hsa-miR-4524b-5p
- hsa-miR-4525
- hsa-miR-4645-3p
- hsa-miR-4659a-3p
- hsa-miR-4659b-3p
- hsa-miR-4662a-3p
- hsa-miR-4665-5p
- hsa-miR-4667-3p
- hsa-miR-4668-3p
- hsa-miR-4676-5p
- hsa-miR-4685-3p
- hsa-miR-4688
- hsa-miR-4723-5p
- hsa-miR-4725-3p
- hsa-miR-4727-5p
- hsa-miR-4747-5p
- hsa-miR-486-3p
- hsa-miR-497-5p
- hsa-miR-5001-3p
- hsa-miR-5010-5p
- hsa-miR-502-5p
- hsa-miR-503-5p
- hsa-miR-5093
- hsa-miR-5196-5p
- hsa-miR-544a
- hsa-miR-5581-5p
- hsa-miR-5590-3p
- hsa-miR-5698
- hsa-miR-575
- hsa-miR-577
- hsa-miR-605-3p
- hsa-miR-6072
- hsa-miR-6126
- hsa-miR-625-5p
- hsa-miR-637
- hsa-miR-646
- hsa-miR-6511a-5p
- hsa-miR-670-3p
- hsa-miR-6729-3p
- hsa-miR-6738-3p
- hsa-miR-6743-5p
- hsa-miR-6753-5p
- hsa-miR-6768-5p
- hsa-miR-6780b-5p
- hsa-miR-6798-3p
- hsa-miR-6838-5p
- hsa-miR-6841-3p
- hsa-miR-6867-3p
- hsa-miR-6870-5p
- hsa-miR-6875-3p
- hsa-miR-6891-3p
- hsa-miR-7-5p
- hsa-miR-7108-3p
- hsa-miR-7111-5p
- hsa-miR-7113-3p
- hsa-miR-8063
- hsa-miR-8064
- hsa-miR-92a-3p
- hsa-miR-92b-3p

microRNA set: SZRD1
